Organism: Homo sapiens
Source: Enrichr library HuBMAP ASCT plus B augmented w RNAseq Coexpression
Set type: marker genes of a cell type
Resource: https://hubmapconsortium.github.io/ccf-asct-reporter/

Genes (103):
- IGLC3 (immunoglobulin lambda constant 3 (Kern-Oz+ marker))
- LGALS9 (galectin 9)
- S100A9 (S100 calcium binding protein A9)
- HCK (HCK proto-oncogene, Src family tyrosine kinase)
- PF4 (platelet factor 4)
- S100A8 (S100 calcium binding protein A8)
- CLEC10A (C-type lectin domain containing 10A)
- S100A12 (S100 calcium binding protein A12)
- IGHD (immunoglobulin heavy constant delta)
- SIGLEC7 (sialic acid binding Ig like lectin 7)
- CD300A (CD300a molecule)
- AIF1 (allograft inflammatory factor 1)
- ITGAM (integrin subunit alpha M)
- IGLC2 (immunoglobulin lambda constant 2)
- NCF2 (neutrophil cytosolic factor 2)
- LYN (LYN proto-oncogene, Src family tyrosine kinase)
- FCGR2A (Fc gamma receptor IIa)
- GAPT (GRB2 binding adaptor protein, transmembrane)
- GATA1 (GATA binding protein 1)
- CCR2 (C-C motif chemokine receptor 2)
- PPBP (pro-platelet basic protein)
- RAB44 (RAB44, member RAS oncogene family)
- HDC (histidine decarboxylase)
- FCER1A (Fc epsilon receptor Ia)
- IGHG2 (immunoglobulin heavy constant gamma 2 (G2m marker))
- CXCR2P1 (C-X-C motif chemokine receptor 2 pseudogene 1)
- LRRC25 (leucine rich repeat containing 25)
- CD300C (CD300c molecule)
- LY86 (lymphocyte antigen 86)
- C19orf38 (chromosome 19 open reading frame 38)
- RNASE2 (ribonuclease A family member 2)
- PDLIM1 (PDZ and LIM domain 1)
- CD300LB (CD300 molecule like family member b)
- FES (FES proto-oncogene, tyrosine kinase)
- CD1C (CD1c molecule)
- LYL1 (LYL1 basic helix-loop-helix family member)
- TREML1 (triggering receptor expressed on myeloid cells like 1)
- PTAFR (platelet activating factor receptor)
- CD244 (CD244 molecule)
- CXCR1 (C-X-C motif chemokine receptor 1)
- NCF1C (neutrophil cytosolic factor 1C (pseudogene))
- CLEC12A (C-type lectin domain family 12 member A)
- IGHA1 (immunoglobulin heavy constant alpha 1)
- WDFY4 (WDFY family member 4)
- NFE2 (nuclear factor, erythroid 2)
- JCHAIN (joining chain of multimeric IgA and IgM)
- PTGS1 (prostaglandin-endoperoxide synthase 1)
- TYROBP (transmembrane immune signaling adaptor TYROBP)
- CAVIN2 (caveolae associated protein 2)
- JAML (junction adhesion molecule like)
- MCEMP1 (mast cell expressed membrane protein 1)
- GATA2 (GATA binding protein 2)
- IGKC (immunoglobulin kappa constant)
- F13A1 (coagulation factor XIII A chain)
- APOBR (apolipoprotein B receptor)
- CYBB (cytochrome b-245 beta chain)
- LYZ (lysozyme)
- FCER1G (Fc epsilon receptor Ig)
- NFAM1 (NFAT activating protein with ITAM motif 1)
- TBXAS1 (thromboxane A synthase 1)
- P2RX1 (purinergic receptor P2X 1)
- RGS18 (regulator of G protein signaling 18)
- SIGLEC5 (sialic acid binding Ig like lectin 5)
- GP9 (glycoprotein IX platelet)
- CEACAM4 (CEA cell adhesion molecule 4)
- NKG7 (natural killer cell granule protein 7)
- STX11 (syntaxin 11)
- MPEG1 (macrophage expressed 1)
- NCF4 (neutrophil cytosolic factor 4)
- MNDA (myeloid cell nuclear differentiation antigen)
- PIK3R6 (phosphoinositide-3-kinase regulatory subunit 6)
- DOK2 (docking protein 2)
- IGHA2 (immunoglobulin heavy constant alpha 2 (A2m marker))
- CSF3R (colony stimulating factor 3 receptor)
- CSF2RB (colony stimulating factor 2 receptor subunit beta)
- RNASE6 (ribonuclease A family member 6)
- MS4A4A (membrane spanning 4-domains A4A)
- CXCR2 (C-X-C motif chemokine receptor 2)
- IGKV4-1 (immunoglobulin kappa variable 4-1)
- CPA3 (carboxypeptidase A3)
- IGLC1 (immunoglobulin lambda constant 1)
- IGHM (immunoglobulin heavy constant mu)
- FGR (FGR proto-oncogene, Src family tyrosine kinase)
- FCGR3B (Fc gamma receptor IIIb)
- LILRA1 (leukocyte immunoglobulin like receptor A1)
- IGKV3-20 (immunoglobulin kappa variable 3-20)
- ADGRE3 (adhesion G protein-coupled receptor E3)
- NCF1B (neutrophil cytosolic factor 1B (pseudogene))
- BTK (Bruton tyrosine kinase)
- FCGR2C (Fc gamma receptor IIc (gene/pseudogene))
- MYO1F (myosin IF)
- LILRB2 (leukocyte immunoglobulin like receptor B2)
- CD300LF (CD300 molecule like family member f)
- HK3 (hexokinase 3)
- C11orf21 (chromosome 11 open reading frame 21)
- SPI1 (Spi-1 proto-oncogene)
- LGALS12 (galectin 12)
- TLR8 (toll like receptor 8)
- ADGRG3 (adhesion G protein-coupled receptor G3)
- TREM1 (triggering receptor expressed on myeloid cells 1)
- CLC (Charcot-Leyden crystal galectin)
- PLEK (pleckstrin)
- SELP (selectin P)

Gene list: Early Megakaryocyte (Mk) (id:172)
